steroid dehydrogenase activity
Homo sapiens, Gene Ontology annotations

Catalysis of an oxidation-reduction (redox) reaction in which one substrate is a sterol derivative.

Identifier: GO:0016229
Parent terms: is a oxidoreductase activity
Child terms with annotated genes: steroid dehydrogenase activity, acting on the CH-OH group of donors, NAD or NADP as acceptor (37); steroid dehydrogenase activity, acting on the CH-CH group of donors (3)
Aspect: molecular function
Evidence codes: IBA biological aspect of ancestor; IDA direct assay

Genes annotated directly (3):
- AKR1D1 (aldo-keto reductase family 1 member D1): enables, IBA
- HSD17B11 (hydroxysteroid 17-beta dehydrogenase 11): enables, IDA PMID:12697717; IBA
- HSD17B13 (hydroxysteroid 17-beta dehydrogenase 13): enables, IBA

Shown not to apply (3):
- HSDL1 (hydroxysteroid dehydrogenase like 1): enables, IDA PMID:19026618
- HSDL2 (hydroxysteroid dehydrogenase like 2): enables, IDA PMID:19703561
- RDH14 (retinol dehydrogenase 14): enables, IDA PMID:12435598

Further genes annotated to more specific terms (36):
- NSDHL (NAD(P) dependent 3-beta-hydroxysteroid dehydrogenase NSDHL)
- HSD11B2 (hydroxysteroid 11-beta dehydrogenase 2)
- HSD17B8 (hydroxysteroid 17-beta dehydrogenase 8)
- AKR1B15 (aldo-keto reductase family 1 member B15)
- SDR42E1 (short chain dehydrogenase/reductase family 42E, member 1)
- RDH16 (retinol dehydrogenase 16)
- HSD3B2 (hydroxy-delta-5-steroid dehydrogenase, 3 beta- and steroid delta-isomerase 2)
- HSD11B1L (hydroxysteroid 11-beta dehydrogenase 1 like)
- RDH8 (retinol dehydrogenase 8)
- AKR1C4 (aldo-keto reductase family 1 member C4)
- SRD5A3 (steroid 5 alpha-reductase 3)
- RDH5 (retinol dehydrogenase 5)
- HSD17B6 (hydroxysteroid 17-beta dehydrogenase 6)
- SDR42E2 (short chain dehydrogenase/reductase family 42E, member 2)
- HSD17B1 (hydroxysteroid 17-beta dehydrogenase 1)
- HSD17B4 (hydroxysteroid 17-beta dehydrogenase 4)
- HSD17B2 (hydroxysteroid 17-beta dehydrogenase 2)
- AKR1C8 (aldo-keto reductase family 1 member C8)
- HSD11B1 (hydroxysteroid 11-beta dehydrogenase 1)
- SRD5A2 (steroid 5 alpha-reductase 2)
- CBR3 (carbonyl reductase 3)
- DHRS9 (dehydrogenase/reductase 9)
- DHRS11 (dehydrogenase/reductase 11)
- HSD17B3 (hydroxysteroid 17-beta dehydrogenase 3)
- DHRS4 (dehydrogenase/reductase 4)
- SRD5A1 (steroid 5 alpha-reductase 1)
- AKR1C3 (aldo-keto reductase family 1 member C3)
- HSD3B1 (hydroxy-delta-5-steroid dehydrogenase, 3 beta- and steroid delta-isomerase 1)
- AKR1C2 (aldo-keto reductase family 1 member C2)
- HSD17B10 (hydroxysteroid 17-beta dehydrogenase 10)
- AKR1C1 (aldo-keto reductase family 1 member C1)
- DHRS1 (dehydrogenase/reductase 1)
- HSD17B12 (hydroxysteroid 17-beta dehydrogenase 12)
- HSD3B7 (hydroxy-delta-5-steroid dehydrogenase, 3 beta- and steroid delta-isomerase 7)
- HSD17B7 (hydroxysteroid 17-beta dehydrogenase 7)
- DHRS7 (dehydrogenase/reductase 7)
